PMC3163944__F7
Homo sapiens, Harmonizome dataset PFOCR Pathway Figure Associations 2024

Disruption of the histone acetyltransferase MYST4 leads to a Noonan syndrome-like phenotype and hyperactivated MAPK signaling in humans and mice (Pathway Figure Optical Character Recognition, )

Study: PMC3163944
Link: https://pfocr.wikipathways.org/figures/PMC3163944__F7.html
Set type: pathway
Association: protein-pathway associations extracted from figures in published literature
Measurement: association by literature curation

Genes (27):
- STMN1 (stathmin 1)
- FAS (Fas cell surface death receptor)
- RASA2 (RAS p21 protein activator 2)
- DAXX (death domain associated protein)
- GNA12 (G protein subunit alpha 12)
- PRKX (protein kinase cAMP-dependent X-linked catalytic subunit)
- SRF (serum response factor)
- MAX (MYC associated transcriptional regulator X)
- TNF (tumor necrosis factor)
- NTRK2 (neurotrophic receptor tyrosine kinase 2)
- DUSP2 (dual specificity phosphatase 2)
- NTRK1 (neurotrophic receptor tyrosine kinase 1)
- GAB2 (GRB2 associated binding protein 2)
- MEF2C (myocyte enhancer factor 2C)
- FLNA (filamin A)
- DDIT3 (DNA damage inducible transcript 3)
- SHOC2 (SHOC2 leucine rich repeat scaffold protein)
- MAP2K2 (mitogen-activated protein kinase kinase 2)
- ATF2 (activating transcription factor 2)
- EGFR (epidermal growth factor receptor)
- JUND (JunD proto-oncogene, AP-1 transcription factor subunit)
- CD14 (CD14 molecule)
- PTPN5 (protein tyrosine phosphatase non-receptor type 5)
- GRB2 (growth factor receptor bound protein 2)
- EGF (epidermal growth factor)
- ELK4 (ETS transcription factor ELK4)
- ELK1 (ETS transcription factor ELK1)
